# Bourneville syndrome

Organism: Homo sapiens
Source: Enrichr library Rare Diseases AutoRIF ARCHS4 Predictions
Set type: genes associated with a disease
Resource: https://amp.pharm.mssm.edu/geneshot/

Genes (200):
INCENP, RP11-958N24.1, ACIN1, IGF2R, MGAT1, NELFB, ZDHHC5, CDC42BPB, LENG8, FBXL19, CMTR1, TRIM25, IRAK1, SRRM2, NUCB1, ZMIZ2, RNF40, PBX2, KLF13, SBF1, PTPN23, MAZ, SYMPK, FAM120A, ARHGEF11,
PKN1, CIC, SCRIB, APH1A, AP3D1, NCOR2, TLN1, U2AF2, SDF4, HUWE1, PRPF19, BAG6, MCM3AP, PRKCSH, GNB1, EIF3B, AKT1, CCAR2, INTS1, KHSRP, NUMA1, PTBP1, GNB2, CENPB, CSNK1G2,
DHX38, UBR4, PCNX3, GTF3C1, TBC1D9B, ZSWIM8, HNRNPUL1, PPP1R12C, SART1, PACSIN2, TPCN1, ARHGEF2, SCAF1, WDTC1, MOGS, UPF1, NACC1, CHERP, RAVER1, SUPT6H, CARM1, DVL3, SMG5, KDM5C, SNRNP70,
MYO9B, PRPF8, MLLT6, PRRC2A, SEC61A1, STRN4, STK40, GRINA, LONP1, CTDSP2, SKI, TRRAP, WNK1, SUPT5H, PRKACA, WDR1, DHX37, RAI1, HTT, LAMP1, SBNO2, CPSF7, ERF, GATAD2A, RPS6KA4,
PRR12, EIF4G1, SLC4A2, ANKRD52, TMEM63B, DNAJC5, BTBD2, RPTOR, SP1, PIEZO1, CNOT3, CHMP4B, SENP3, MAFG, CLUH, EHBP1L1, HDLBP, RAB5C, MPRIP, PRRC2B, ZNF865, FBRS, BLTP2, PTPA, CLASRP,
OGFR, MEF2D, SEPTIN9, CHD3, TRAPPC10, DCAF15, MYH9, HIRA, KHNYN, POM121, DOT1L, HNRNPL, SF1, KDM2A, CLPTM1, AGPAT3, DNM2, NOP9, ZNF592, PNPLA6, ANAPC2, PHRF1, NPLOC4, PPP6R1, UBTF,
PPP1R9B, MAFK, KLF16, MAPKAPK2, CHPF2, SZRD1, RAB35, SUN2, SH3BP5L, WDR81, PLEKHM2, CAPNS1, XAB2, USP19, POLR2A, MINK1, RAPGEF1, INPPL1, PKD1P1, PPP3R1, FAM168B, TATDN2, TAOK2, FLNA, FLII,
NEURL4, KMT2B, INF2, SEC16A, ZC3H7B, TRIM28, NFE2L1, GAK, GCN1, ZNF316, GANAB, USF2, ABCC1, CAPN15, ATXN2L, ATN1, ISY1-RAB43, DENND4B, SRCAP, HCFC1, REXO1, CLCN7, ATXN7L3, RALGDS, TMEM259
